KYSE-410
Homo sapiens, Harmonizome dataset Sanger Dependency Map Cancer Cell Line Proteomics

cell line derived from Esophageal Squamous Cell Carcinoma Tumour (Cell Model Passports, SIDM01028)

Link: https://cellmodelpassports.sanger.ac.uk/passports/SIDM01028
Set type: cell line
Association: gene-cell line associations by differential expression of genes across cell lines
Measurement: protein expression by mass spectrometry

Higher abundance (98):
- ABCC6 (ATP binding cassette subfamily C member 6)
- ADAM9 (ADAM metallopeptidase domain 9)
- ANLN (anillin, actin binding protein)
- APLP2 (amyloid beta precursor like protein 2)
- ASCC2 (activating signal cointegrator 1 complex subunit 2)
- BAIAP2L1 (BAR/IMD domain containing adaptor protein 2 like 1)
- CAVIN2 (caveolae associated protein 2)
- CGNL1 (cingulin like 1)
- CHP1 (calcineurin like EF-hand protein 1)
- CHTF18 (chromosome transmission fidelity factor 18)
- CNOT8 (CCR4-NOT transcription complex subunit 8)
- CPSF1 (cleavage and polyadenylation specific factor 1)
- CPSF3 (cleavage and polyadenylation specific factor 3)
- CRYBG3 (crystallin beta-gamma domain containing 3)
- CTTN (cortactin)
- CWF19L2 (CWF19 like cell cycle control factor 2)
- DCAF13 (DDB1 and CUL4 associated factor 13)
- DCUN1D5 (defective in cullin neddylation 1 domain containing 5)
- DDX23 (DEAD-box helicase 23)
- DEF6 (DEF6 guanine nucleotide exchange factor)
- DENND5B (DENN domain containing 5B)
- DHRS13 (dehydrogenase/reductase 13)
- ENPP4 (ectonucleotide pyrophosphatase/phosphodiesterase 4)
- ERAL1 (Era like 12S mitochondrial rRNA chaperone 1)
- ERBB2 (erb-b2 receptor tyrosine kinase 2)
- ERCC4 (ERCC excision repair 4, endonuclease catalytic subunit)
- ERMP1 (endoplasmic reticulum metallopeptidase 1)
- FADD (Fas associated via death domain)
- FAR1 (fatty acyl-CoA reductase 1)
- FLOT2 (flotillin 2)
- FOXK1 (forkhead box K1)
- GID8 (GID complex subunit 8 homolog)
- GRB7 (growth factor receptor bound protein 7)
- GSKIP (GSK3B interacting protein)
- GTF2I (general transcription factor IIi)
- HGFAC (HGF activator)
- IGSF1 (immunoglobulin superfamily member 1)
- JUNB (JunB proto-oncogene, AP-1 transcription factor subunit)
- KDM2A (lysine demethylase 2A)
- KRT84 (keratin 84)
- L1RE1
- LARP4 (La ribonucleoprotein 4)
- ME1 (malic enzyme 1)
- MED15 (mediator complex subunit 15)
- MIEN1 (migration and invasion enhancer 1)
- MRPL45 (mitochondrial ribosomal protein L45)
- MTO1 (mitochondrial tRNA translation optimization 1)
- MTR (5-methyltetrahydrofolate-homocysteine methyltransferase)
- MYO18A (myosin XVIIIA)
- OR4E2 (olfactory receptor family 4 subfamily E member 2)
- ORC3 (origin recognition complex subunit 3)
- OTUD7B (OTU deubiquitinase 7B)
- PHF3 (PHD finger protein 3)
- PHLDA1 (pleckstrin homology like domain family A member 1)
- PPFIA1 (PPFI scaffold protein A1)
- PPHLN1 (periphilin 1)
- PPP1R13L (protein phosphatase 1 regulatory subunit 13 like)
- PPP1R21 (protein phosphatase 1 regulatory subunit 21)
- PPP4C (protein phosphatase 4 catalytic subunit)
- PRPF6 (pre-mRNA processing factor 6)
- PSMD3 (proteasome 26S subunit, non-ATPase 3)
- PTPN2 (protein tyrosine phosphatase non-receptor type 2)
- PUS7 (pseudouridine synthase 7)
- PVOP2 (Pelvic organ prolapse, susceptibility to, 2)
- RAB34 (RAB34, member RAS oncogene family)
- RABEP2 (rabaptin, RAB GTPase binding effector protein 2)
- RNF149 (ring finger protein 149)
- RPL23A (ribosomal protein L23a)
- RPL7L1 (ribosomal protein L7 like 1)
- RPS10 (ribosomal protein S10)
- SCAMP1 (secretory carrier membrane protein 1)
- SEMA3C (semaphorin 3C)
- SHPK (sedoheptulokinase)
- SIDT1 (SID1 transmembrane family member 1)
- SLC25A35 (solute carrier family 25 member 35)
- SLN (sarcolipin)
- SNAP29 (synaptosome associated protein 29)
- SNW1 (SNW domain containing 1)
- SRGAP2 (SLIT-ROBO Rho GTPase activating protein 2)
- SRSF6 (serine and arginine rich splicing factor 6)
- SSH3 (slingshot protein phosphatase 3)
- STAM (signal transducing adaptor molecule)
- STARD3 (StAR related lipid transfer domain containing 3)
- STAU1 (staufen double-stranded RNA binding protein 1)
- SUPT6H (SPT6 homolog, histone chaperone and transcription elongation factor)
- SYNCRIP (synaptotagmin binding cytoplasmic RNA interacting protein)
- SYPL1 (synaptophysin like 1)
- TECPR2 (tectonin beta-propeller repeat containing 2)
- TELO2 (telomere maintenance 2)
- TMEM123 (transmembrane protein 123)
- TMOD1 (tropomodulin 1)
- TOP1 (DNA topoisomerase I)
- TRAF4 (TNF receptor associated factor 4)
- TYK2 (tyrosine kinase 2)
- UBE2C (ubiquitin conjugating enzyme E2 C)
- USP16 (ubiquitin specific peptidase 16)
- XRN2 (5'-3' exoribonuclease 2)
- YAP1 (Yes1 associated transcriptional regulator)

Lower abundance (98):
AAGAB, ACADSB, ACBD6, AKAP17A, ALOX15B, ARMC1, ASTN1, ATG7, ATP13A1, ATXN3, B3GAT3, BAD, BUB1B, CCDC167, CD81, CDC34, CDK5RAP1, CELSR1, CIZ1, CLASP1, CLPP, CMIP, CPS1, DCAF7, DNASE2,
DPH5, EIF2AK3, ELMOD2, EXOC5, FARP1, FBLN1, FBXO22, FRA1C, FTL, GEMIN2, GGA1, GMPPA, GSK3A, H2AC3P, HCLS1, HIF1AN, HLA-F, HTT, ITPR2, KCTD12, KIR2DS3, KLHL40, MAD2L1, MED12, MED27,
MOSPD2, MRM1, MRPL24, MRPL32, MTERF4, NSUN4, NUDT1, NUP85, OGFOD1, PBXIP1, PLEKHA1, POLG2, PPP1R9B, PPP2R5C, PREPL, PRKACB, RABIF, SDR39U1, SH3BP4, SIL1, SMAD4, SMIM8, SOAT1, SRR, STX1A,
SULT2B1, SYF2, SYN1, TBCD, TGFB1, TGS1, TLN2, TM7SF2, TNRC6B, TP53, TRAPPC12, TRAPPC6B, TRIP12, TRMT5, TTC9C, TXN2, UBXN6, VPS13A, VPS28, VRK2, XIAP, YJU2, ZFP36L1
